Organism: Homo sapiens
Source: Harmonizome dataset PFOCR Pathway Figure Associations 2024
Set type: pathway
Association: protein-pathway associations extracted from figures in published literature
Measurement: association by literature curation

Genes (8):
MSX1, OTX2, WNT1, FOXA2, LMX1B, PITX3, LMX1A, SHH

Gene set: PMC2788512__F7
Wnt1-lmx1a forms a novel autoregulatory loop and controls midbrain dopaminergic differentiation synergistically with the SHH-FoxA2 pathway. (Pathway Figure Optical Character Recognition, )
Study: PMC2788512
Link: https://pfocr.wikipathways.org/figures/PMC2788512__F7.html
